neuroblast of ventral nervous system
Drosophila melanogaster, FlyBase phenotype annotations (phenotypic class, or the anatomical structure affected)

Neuroblast that generates cells of the ventral nervous system, including interneurons, motor neurons and/or glial cells (Bossing et al., 1996). These neuroblasts derive from the ventral neurectoderm (Bossing et al., 1996).

Identifier: FBbt:00001369
Synonyms: VNC neuroblast
Parent terms: is a ventral ectoderm derivative; is a segmentally-repeated neuroblast
Child terms with annotated genes: thoracic neuroblast (16); abdominal neuroblast (10); midline neuroblast of ventral nervous system (1)

Genes whose perturbation gives this phenotype (2):
- Egfr (Epidermal growth factor receptor): Egfr<f2> PMID:11874912
- ind (intermediate neuroblasts defective): ind<unspecified> PMID:11874912

Further genes annotated to more specific terms (19):
- abd-A (abdominal A)
- Abd-B (Abdominal B)
- ana (anachronism)
- ball (ballchen)
- cas (castor)
- CycA (Cyclin A)
- CycE (Cyclin E)
- exd (extradenticle)
- hth (homothorax)
- mid (midline)
- mira (miranda)
- mud (mushroom body defect)
- nab (nab)
- pbl (pebble)
- pros (prospero)
- sim (single-minded)
- stg (string)
- svp (seven up)
- trol (terribly reduced optic lobes)
